CC 1P5 UP
Homo sapiens, SignatureDB (Staudt laboratory)

Genes (147):
- ABCC4
- ABHD6
- AFF1
- AKAP1
- AKAP5
- ALDOC
- AMPD3
- ANKRD33B
- APEX1
- ARHGAP24
- ARID3B
- BATF
- BCL2A1
- BCL3
- BHLHE40
- BID
- BIRC3
- BMI1
- CAD
- CALR
- CCDC107
- CCDC86
- CCL22
- CCR6
- CCR7
- CD40
- CD72
- CD82
- CD83
- CD86
- CDK5R1
- CIITA
- CLCF1
- CLN5
- CR2
- CREM
- CYB561A3
- CYFIP1
- CYTH4
- DCTD
- DDIT4
- DHCR7
- DUSP10
- DUSP2
- EBI3
- EGR1
- EGR2
- EGR3
- MCRIP2
- GATM
- GNL3
- GPR183
- GPR65
- GRN
- HIVEP3
- HSP90B1
- HSPE1
- ICAM1
- IER2
- IER5
- IFI30
- IFRD2
- IL27RA
- IL2RG
- IL4I1
- IL6ST
- INSIG1
- INVS
- IPO4
- IQSEC1
- IRF2BP2
- IRF4
- JARID2
- JUNB
- KAT2A
- KCTD12
- KDM6B
- KYNU
- LCK
- LMO2
- LRRK2
- LTA
- LY75
- MANF
- MAP3K8
- MDN1
- METTL1
- MFSD2A
- MYBBP1A
- MYC
- NAB2
- NDUFAF4
- NSMF
- NFKBIA
- NFKBID
- NFKBIE
- NOLC1
- NR4A1
- ORAI1
- PDCD4
- PER1
- PLK3
- POU2F2
- PPARGC1B
- PPRC1
- PRDM1
- RCN1
- RELB
- RGS1
- RHOF
- RILPL2
- RPP40
- RRP12
- RSAD1
- RUNX3
- SAMSN1
- SEMA7A
- SLAMF1
- SLC15A3
- SLC23A2
- SLC25A19
- SLC2A3
- SLC39A14
- SLC50A1
- SNHG12
- SNHG3
- SNORD104
- SRM
- SSR4
- ZNRD2
- STAT6
- SUB1
- SYNGR2
- TAPBP
- TMC6
- TNF
- TNFAIP3
- TNFRSF18
- TOP1MT
- TPP1
- TRAF4
- TSEN2
- TSPAN33
- VASP
- ZBTB8A
- ZMIZ2
- ZNHIT6
